# NR4A3 (nuclear receptor subfamily 4 group A member 3)

Organism: Homo sapiens
Source: LncTarD

Positively regulated targets (1):
- Giver: Hypertension, transcriptional regulation, cell proliferation(+); PMID 30566058
